Relations of Homo sapiens RPL14 in curated interaction databases, through Pathway Commons

RPL14 interacts with AAR2 (BioGRID) [PMID 28515276]; ABT1 (BioGRID) [PMID 33961781]; ACE2 (BioGRID) [PMID 36057605]; ACTA2 (BioGRID) [PMID 22939629]; ACTC1 (BioGRID) [PMID 30890647]; ADARB1 (BioGRID) [PMID 33961781]; AGO1 (IntAct) [PMID 17932509]; AGR2 (BioGRID) [PMID 30575818]; AHNAK (IntAct/BioGRID) [PMID 30021884]; ALG13 (BioGRID) [PMID 34133714]; ANLN (BioGRID) [PMID 31586073]; APEX1 (BioGRID) [PMID 28986522]; APOBEC3C (BioGRID) [PMID 33961781]; ARGLU1 (IntAct/BioGRID) [PMID 26186194, 28514442]; ARHGAP24 (BioGRID) [PMID 36168627]; ARIH2 (BioGRID) [PMID 31253590]; ARRB2 (IntAct/BioGRID) [PMID 17620599]; ATF1 (BioGRID) [PMID 25192599]; ATG13 (BioGRID) [PMID 35271311]; ATXN2 (IntAct) [PMID 26184334]; AURKB (BioGRID) [PMID 31586073]; BAIAP2 (IntAct/BioGRID) [PMID 30021884]; BAP1 (BioGRID) [PMID 35446349]; BIRC3 (BioGRID) [PMID 30948266]; BMI1 (IntAct) [PMID 34316702].
RPL14 interacts with BMP4 (BioGRID) [PMID 27684187]; BOP1 (BioGRID) [PMID 33961781]; BRCA1 (BioGRID) [PMID 26831064]; BRD4 (BioGRID) [PMID 31239290]; BRD7 (BioGRID) [PMID 30940648]; BRIX1 (BioGRID) [PMID 26186194, 33961781]; BST2 (IntAct/BioGRID) [PMID 30021884]; BTF3 (BioGRID) [PMID 33644029]; BTRC (BioGRID) [PMID 36199071]; BUD13 (IntAct/BioGRID) [PMID 26186194, 28514442, 33961781]; C1orf116 (IntAct/BioGRID) [PMID 30021884]; C7orf50 (BioGRID) [PMID 33961781, 35271311]; C8orf33 (IntAct/BioGRID) [PMID 26186194, 28514442, 33961781]; CAND1 (IntAct/BioGRID) [PMID 21145461]; CAPRIN1 (BioGRID) [PMID 35271311]; CAPZB (BioGRID) [PMID 35271311]; CCDC137 (IntAct/BioGRID) [PMID 26186194, 28514442, 33961781]; CCDC140 (BioGRID) [PMID 33961781]; CCDC8 (BioGRID) [PMID 24711643]; CCNF (BioGRID) [PMID 33729478, 36114006]; CDH1 (BioGRID) [PMID 25468996]; CDH16 (IntAct/BioGRID) [PMID 30021884]; CDH2 (BioGRID) [PMID 22939629]; CDK12 (BioGRID) [PMID 26186194]; CDK2 (BioGRID) [PMID 21319273].
RPL14 interacts with CEBPZ (IntAct/BioGRID) [PMID 26186194, 28514442]; CEP250 (BioGRID) [PMID 23443559]; CEP63 (IntAct) [PMID 35709258]; CERT1 (BioGRID) [PMID 35271311]; CFTR (IntAct/BioGRID) [PMID 26618866, 29924966, 36012204]; CHD3 (BioGRID) [PMID 28977666, 33961781]; CHD4 (BioGRID) [PMID 28977666]; CHMP4B (BioGRID) [PMID 31586073]; CHMP4C (BioGRID) [PMID 31586073]; CHTOP (BioGRID) [PMID 33961781]; CIT (BioGRID) [PMID 31586073]; CLTA (BioGRID) [PMID 35271311]; CNBP (IntAct/BioGRID) [PMID 28514442, 33961781]; COPS5 (IntAct/BioGRID) [PMID 21145461]; CTBP1 (IntAct) [PMID 31041561]; CTCF (IntAct/BioGRID) [PMID 30459231, 33961781, 34591612, 35271311]; CUL1 (IntAct/BioGRID) [PMID 21145461]; CUL2 (IntAct/BioGRID) [PMID 21145461]; CUL3 (IntAct/BioGRID) [PMID 21145461, 35563538]; CUL4B (IntAct/BioGRID) [PMID 21145461, 28225217]; CUL7 (BioGRID) [PMID 24711643]; CYLD (BioGRID) [PMID 27591049]; DCAF1 (IntAct/BioGRID) [PMID 26186194, 28514442, 33961781]; DDRGK1 (BioGRID) [PMID 32807901]; DDX10 (BioGRID) [PMID 33961781].
RPL14 interacts with DDX18 (BioGRID) [PMID 33961781]; DDX21 (BioGRID) [PMID 26186194, 33961781]; DDX24 (IntAct/BioGRID) [PMID 26186194, 28514442, 33961781, 35864588]; DDX27 (IntAct/BioGRID) [PMID 26186194, 28514442, 33961781]; DDX31 (IntAct/BioGRID) [PMID 26186194, 28514442, 33961781]; DDX5 (IntAct) [PMID 26184334]; DDX52 (IntAct/BioGRID) [PMID 26186194, 28514442]; DDX54 (IntAct/BioGRID) [PMID 26186194, 28514442, 33961781]; DDX56 (IntAct/BioGRID) [PMID 26186194, 28514442, 33961781]; DDX6 (IntAct) [PMID 26184334]; DHX30 (BioGRID) [PMID 33961781]; DHX8 (BioGRID) [PMID 33961781]; DKC1 (IntAct/BioGRID) [PMID 26186194, 28514442, 33961781]; DNAJC2 (BioGRID) [PMID 33957083]; DNAJC25 (BioGRID) [PMID 33957083]; DRG1 (BioGRID) [PMID 35271311]; DUX4 (BioGRID) [PMID 26816005]; EBNA1BP2 (BioGRID) [PMID 26186194]; ECT2 (BioGRID) [PMID 31586073]; EDC3 (IntAct) [PMID 26184334]; EDC4 (IntAct) [PMID 26184334]; EED (BioGRID) [PMID 24457600]; EEF2 (BioGRID) [PMID 22939629]; EFTUD2 (BioGRID) [PMID 28515276]; EGFR (BioGRID) [PMID 28065597].
RPL14 interacts with EIF2S3 (BioGRID) [PMID 35271311]; EIF3B (BioGRID) [PMID 35271311]; EIF3G (BioGRID) [PMID 35271311]; EIF4B (BioGRID) [PMID 29228324]; EIF4ENIF1 (IntAct) [PMID 26184334]; EIF6 (BioGRID) [PMID 34079125]; EMC9 (BioGRID) [PMID 35271311]; ENY2 (BioGRID) [PMID 35271311]; EP300 (BioGRID) [PMID 33742100]; EPB41L4B (BioGRID) [PMID 33961781]; EPB41L5 (BioGRID) [PMID 33961781]; EPHA1 (IntAct/BioGRID) [PMID 35384245]; ESR1 (IntAct/BioGRID) [PMID 21182205]; ESR2 (IntAct) [PMID 25604459]; EZH2 (BioGRID) [PMID 36517590]; FAM111A (BioGRID) [PMID 33961781]; FANCD2 (BioGRID) [PMID 31180492]; FAU (IntAct) [PMID 25901680, 29143818]; FBP1 (BioGRID) [PMID 32041737]; FBXO7 (BioGRID) [PMID 27503909]; FBXW7 (BioGRID) [PMID 33658012]; FN1 (IntAct/BioGRID) [PMID 19738201]; FOLR1 (BioGRID) [PMID 34185411]; FOSL2 (IntAct/BioGRID) [PMID 26496610]; FOXA1 (BioGRID) [PMID 30572598].
RPL14 interacts with FTSJ3 (IntAct/BioGRID) [PMID 26186194, 26344197, 28514442, 33961781]; FUS (IntAct/BioGRID) [PMID 25192599, 27460707]; FYTTD1 (IntAct/BioGRID) [PMID 26186194, 28514442, 33961781]; FZR1 (BioGRID) [PMID 33306668]; G3BP1 (BioGRID) [PMID 22863883]; G3BP2 (BioGRID) [PMID 35271311]; GABARAP (IntAct) [PMID 20562859]; GABARAPL1 (IntAct) [PMID 20562859]; GABARAPL2 (IntAct) [PMID 20562859]; GLYR1 (BioGRID) [PMID 33961781]; GNL2 (IntAct/BioGRID) [PMID 26186194, 28514442, 33961781]; GNL3 (BioGRID) [PMID 26344197]; GPATCH4 (BioGRID) [PMID 33961781]; GPC1 (BioGRID) [PMID 27576135]; GRB7 (IntAct/BioGRID) [PMID 31980649]; GRSF1 (BioGRID) [PMID 23473034, 32877691]; GRWD1 (BioGRID) [PMID 29991511]; GSPT1 (BioGRID) [PMID 35271311]; GTPBP4 (IntAct/BioGRID) [PMID 26186194, 28514442, 33961781]; GZF1 (IntAct/BioGRID) [PMID 26186194, 28514442, 33961781]; H1-4 (IntAct/BioGRID) [PMID 30021884, 33961781]; H1-6 (BioGRID) [PMID 33961781]; H2AC21 (BioGRID) [PMID 33961781]; H2BC9 (IntAct/BioGRID) [PMID 30021884]; H3C1 (BioGRID) [PMID 26527279].
RPL14 interacts with H3C10 (BioGRID) [PMID 26527279]; H3C11 (BioGRID) [PMID 26527279]; H3C12 (BioGRID) [PMID 26527279]; H3C2 (BioGRID) [PMID 26527279]; H3C3 (BioGRID) [PMID 26527279]; H3C4 (BioGRID) [PMID 26527279]; H3C6 (BioGRID) [PMID 26527279]; H3C7 (BioGRID) [PMID 26527279]; H3C8 (BioGRID) [PMID 26527279]; H4C1 (BioGRID) [PMID 30804502]; H4C11 (BioGRID) [PMID 30804502]; H4C12 (BioGRID) [PMID 30804502]; H4C13 (BioGRID) [PMID 30804502]; H4C14 (BioGRID) [PMID 30804502]; H4C15 (BioGRID) [PMID 30804502]; H4C16 (BioGRID) [PMID 30804502]; H4C2 (BioGRID) [PMID 30804502]; H4C3 (BioGRID) [PMID 30804502]; H4C4 (BioGRID) [PMID 30804502]; H4C5 (BioGRID) [PMID 30804502]; H4C6 (BioGRID) [PMID 30804502]; H4C8 (BioGRID) [PMID 30804502]; H4C9 (BioGRID) [PMID 30804502]; HDAC2 (BioGRID) [PMID 30737378]; HDAC6 (BioGRID) [PMID 35676659].
RPL14 interacts with HDLBP (BioGRID) [PMID 36244648]; HERC5 (IntAct/BioGRID) [PMID 26186194, 28514442, 33961781]; HEXIM1 (BioGRID) [PMID 29845934]; HMGB1 (IntAct/BioGRID) [PMID 29721183]; HMGB2 (BioGRID) [PMID 35271311]; HNRNPH1 (BioGRID) [PMID 35271311]; HNRNPH2 (IntAct) [PMID 26184334]; HNRNPM (BioGRID) [PMID 22939629]; HP1BP3 (BioGRID) [PMID 26186194]; HSP90AB1 (BioGRID) [PMID 22939629]; HSPA5 (BioGRID) [PMID 36042349]; IGF2BP3 (BioGRID) [PMID 35031058]; ILF2 (BioGRID) [PMID 22939629]; ILF3 (BioGRID) [PMID 22939629, 35271311]; IMP3 (BioGRID) [PMID 33961781]; IMP4 (BioGRID) [PMID 33961781]; IQGAP1 (BioGRID) [PMID 27684187]; ITFG1 (BioGRID) [PMID 25437307]; ITGA4 (BioGRID) [PMID 22623428]; JUN (IntAct) [PMID 25609649]; KCNK4 (IntAct/BioGRID) [PMID 21988832]; KDF1 (BioGRID) [PMID 32239614]; KIF14 (BioGRID) [PMID 31586073]; KIF20A (BioGRID) [PMID 31586073]; KIF23 (BioGRID) [PMID 31586073].
RPL14 interacts with KIN (BioGRID) [PMID 24140279]; KLF10 (IntAct/BioGRID) [PMID 21900206]; KLF4 (IntAct/BioGRID) [PMID 35140242]; KNOP1 (BioGRID) [PMID 33961781]; KRT17 (BioGRID) [PMID 29859926]; KRT18 (BioGRID) [PMID 22863883]; L1TD1 (IntAct) [PMID 25702638]; LARP7 (BioGRID) [PMID 29845934]; LGALS9 (BioGRID) [PMID 31995728]; LLPH (BioGRID) [PMID 26186194, 33961781]; LRRC59 (BioGRID) [PMID 34079125]; LRRK2 (IntAct) [PMID 24725412]; LSM12 (IntAct) [PMID 26184334]; LSM14A (IntAct) [PMID 26184334]; LSM2 (IntAct) [PMID 26184334]; LUC7L (BioGRID) [PMID 33961781]; MACF1 (IntAct/BioGRID) [PMID 30021884]; MAD2L2 (BioGRID) [PMID 30154076]; MAGEB2 (BioGRID) [PMID 33961781]; MAK16 (BioGRID) [PMID 33961781]; MAP1B (IntAct/BioGRID) [PMID 26184334, 35777956]; MAP1LC3A (IntAct) [PMID 20562859]; MAP3K1 (IntAct) [PMID 14743216]; MAP3K14 (IntAct/BioGRID) [PMID 14743216, 31980649]; MAPT (IntAct) [PMID 26269332, 35063084].
RPL14 interacts with MATN2 (BioGRID) [PMID 27684187]; MATR3 (BioGRID) [PMID 29511296]; MCRIP1 (IntAct) [PMID 26184334]; MCRIP2 (IntAct) [PMID 26184334]; MEN1 (BioGRID) [PMID 35850772]; MEPCE (BioGRID) [PMID 29845934]; METAP2 (BioGRID) [PMID 35271311]; METTL14 (IntAct/BioGRID) [PMID 29507755]; MICALL2 (BioGRID) [PMID 36307841]; MINDY4 (BioGRID) [PMID 29795372]; MOB3C (BioGRID) [PMID 37536630]; MPHOSPH10 (BioGRID) [PMID 33961781]; MRPL12 (BioGRID) [PMID 22939629]; MRPL58 (BioGRID) [PMID 22939629]; MTDH (IntAct/BioGRID) [PMID 34591612]; MTF1 (BioGRID) [PMID 28416769]; MYBBP1A (IntAct/BioGRID) [PMID 26186194, 28514442, 33961781]; MYC (BioGRID) [PMID 29467282, 35013218, 36424410]; MYCN (BioGRID) [PMID 35013218]; MYEF2 (BioGRID) [PMID 26186194]; NAA40 (BioGRID) [PMID 33916271]; NAP1L1 (BioGRID) [PMID 22939629]; NCAPD3 (IntAct) [PMID 29028794]; NCAPH (BioGRID) [PMID 35271311]; NCL (BioGRID) [PMID 22939629, 27049334, 33961781].
RPL14 interacts with NDUFS4 (BioGRID) [PMID 26344197]; NENF (BioGRID) [PMID 22939629]; NF2 (BioGRID) [PMID 26549023]; NIFK (BioGRID) [PMID 26186194, 33961781]; NIP7 (BioGRID) [PMID 33961781]; NKRF (BioGRID) [PMID 33961781]; NLE1 (BioGRID) [PMID 33961781]; NLRP7 (BioGRID) [PMID 33838681]; NMRAL1 (BioGRID) [PMID 31796584]; NOC3L (IntAct/BioGRID) [PMID 26186194, 28514442, 33961781]; NOL12 (BioGRID) [PMID 26186194, 33961781]; NOM1 (BioGRID) [PMID 33961781]; NOP16 (BioGRID) [PMID 33961781]; NOP2 (IntAct/BioGRID) [PMID 26186194, 28514442, 33961781]; NOP53 (BioGRID) [PMID 26186194, 33961781]; NOP56 (BioGRID) [PMID 12777385]; NPM1 (IntAct/BioGRID) [PMID 22939629, 26496610, 35271311]; NPM3 (BioGRID) [PMID 35271311]; NR2C2 (BioGRID) [PMID 30463901]; NSA2 (BioGRID) [PMID 33961781]; NSD2 (IntAct/BioGRID) [PMID 26186194, 28514442, 33961781]; NTRK1 (BioGRID) [PMID 25921289]; NUDCD2 (BioGRID) [PMID 32665550]; NUFIP2 (IntAct) [PMID 26184334]; NVL (BioGRID) [PMID 26186194].
RPL14 interacts with OASL (BioGRID) [PMID 33961781]; OBSL1 (BioGRID) [PMID 24711643]; OTUD6B (BioGRID) [PMID 36059274]; PA2G4 (IntAct) [PMID 33479117]; PABPC1 (IntAct/BioGRID) [PMID 26184334, 26344197]; PABPC3 (IntAct) [PMID 26184334]; PAGE4 (BioGRID) [PMID 32698014]; PAK1IP1 (BioGRID) [PMID 26186194, 33961781]; PAK4 (IntAct) [PMID 29100370]; PAN2 (BioGRID) [PMID 23398456]; PARP1 (BioGRID) [PMID 24140708]; PCBP1 (BioGRID) [PMID 27684187, 35102251]; PCK1 (BioGRID) [PMID 21726808]; PCNA (IntAct) [PMID 26030842]; PEX5 (BioGRID) [PMID 25416956]; PHB1 (BioGRID) [PMID 27025967]; PHLDA1 (IntAct/BioGRID) [PMID 11369516]; PIAS1 (BioGRID) [PMID 34537242]; PIH1D1 (BioGRID) [PMID 28515276]; PINK1 (BioGRID) [PMID 31300519]; PLEKHA4 (BioGRID) [PMID 31091453]; POC5 (IntAct) [PMID 35709258]; PPA1 (IntAct/BioGRID) [PMID 30021884]; PPAN (IntAct/BioGRID) [PMID 26186194, 28514442, 33961781]; PPIG (IntAct/BioGRID) [PMID 28514442, 33961781].
RPL14 interacts with PPP1CC (IntAct/BioGRID) [PMID 28330616, 30344098]; PPP2R2B (IntAct) [PMID 19156129]; PRC1 (BioGRID) [PMID 31586073]; PRKD1 (IntAct/BioGRID) [PMID 31980649]; PRKN (BioGRID) [PMID 32929329, 35256949, 35509820]; PRKRA (BioGRID) [PMID 33961781]; PRMT1 (BioGRID) [PMID 34728620]; PRNP (BioGRID) [PMID 36543142]; PRP4K (BioGRID) [PMID 26186194]; PRPF8 (BioGRID) [PMID 28515276]; PSPC1 (BioGRID) [PMID 35271311]; PTEN (BioGRID) [PMID 15717329, 26561776, 31685992]; PTGES3 (BioGRID) [PMID 22939629]; PTK2 (BioGRID) [PMID 34079125]; PTPN6 (IntAct/BioGRID) [PMID 31980649]; PUM3 (IntAct/BioGRID) [PMID 26186194, 28514442, 33961781]; PURA (BioGRID) [PMID 33961781]; PXN (BIND) [PMID 15163412]; RACK1 (IntAct/BioGRID) [PMID 25901680, 29143818, 35271311]; RAF1 (BioGRID) [PMID 36244648]; RANBP9 (BioGRID) [PMID 35833506]; RARA (BioGRID) [PMID 22939629, 26496610, 35271311]; RB1CC1 (BioGRID) [PMID 34226595]; RBM14 (BioGRID) [PMID 35271311]; RBM28 (IntAct/BioGRID) [PMID 26186194, 28514442, 33961781].
RPL14 interacts with RBM34 (IntAct/BioGRID) [PMID 26186194, 28514442, 33961781]; RBM39 (BioGRID) [PMID 28302793, 35271311]; RBM4 (IntAct/BioGRID) [PMID 28514442]; RBM42 (BioGRID) [PMID 35271311]; RBM5 (BioGRID) [PMID 26186194]; RBM8A (BioGRID) [PMID 35271311]; RBMX2 (BioGRID) [PMID 26186194, 33961781]; RC3H1 (BioGRID) [PMID 30209976]; RC3H2 (BioGRID) [PMID 30209976]; RCHY1 (BioGRID) [PMID 34091597]; RECQL4 (BioGRID) [PMID 29229926, 34921745]; REST (BioGRID) [PMID 27976729]; REV3L (BioGRID) [PMID 26344197]; REXO4 (IntAct/BioGRID) [PMID 26186194, 28514442, 33961781]; RIN3 (BioGRID) [PMID 32552912]; RIOK1 (BioGRID) [PMID 21081503]; RIOX1 (BioGRID) [PMID 33961781]; RIOX2 (BioGRID) [PMID 26186194]; RNF113A (BioGRID) [PMID 35819319]; RNF2 (BioGRID) [PMID 24457600]; RNF4 (BioGRID) [PMID 29180619]; RPF1 (IntAct/BioGRID) [PMID 26186194, 28514442, 33961781]; RPF2 (IntAct/BioGRID) [PMID 26186194, 28514442, 33961781]; RPL10 (IntAct/BioGRID) [PMID 22939629, 26344197, 26496610]; RPL10A (IntAct/BioGRID) [PMID 22939629, 25901680, 26344197, 29143818, 33961781].
RPL14 interacts with RPL10L (IntAct/BioGRID) [PMID 22939629, 25901680, 29143818, 33479117]; RPL11 (IntAct/BioGRID) [PMID 22939629, 25901680, 26344197, 29143818, 33479117, 33961781 and 1 more]; RPL12 (BioGRID) [PMID 22939629, 26344197, 33961781]; RPL13 (IntAct/BioGRID) [PMID 22939629, 25901680, 26344197, 29143818, 33479117, 33961781 and 1 more]; RPL13A (IntAct/BioGRID) [PMID 25901680, 26184334, 26186194, 26344197, 29143818, 33479117 and 1 more]; RPL15 (IntAct/BioGRID) [PMID 22939629, 25901680, 26186194, 26344197, 29143818, 33479117 and 1 more]; RPL17 (IntAct/BioGRID) [PMID 22939629, 25901680, 29143818, 33479117, 33961781]; RPL18 (IntAct/BioGRID) [PMID 22939629, 25901680, 26344197, 29143818, 33479117, 33961781]; RPL18A (IntAct/BioGRID) [PMID 22939629, 25901680, 26344197, 29143818, 33479117, 33961781]; RPL19 (IntAct/BioGRID) [PMID 22939629, 25901680, 26344197, 29143818, 33479117, 35271311]; RPL21 (IntAct/BioGRID) [PMID 22939629, 25901680, 26344197, 29143818, 33479117]; RPL22 (IntAct/BioGRID) [PMID 22939629, 25901680, 26344197, 29143818, 33479117]; RPL23 (IntAct/BioGRID) [PMID 22939629, 25901680, 26344197, 29143818]; RPL23A (IntAct/BioGRID) [PMID 22939629, 25901680, 26344197, 29143818, 33479117]; RPL24 (IntAct/BioGRID) [PMID 22939629, 25901680, 26184334, 26344197, 29143818, 33479117]; RPL26 (IntAct/BioGRID) [PMID 25901680, 26344197, 29143818, 33479117]; RPL26L1 (IntAct/BioGRID) [PMID 26186194, 26344197, 28514442, 33961781]; RPL27 (IntAct/BioGRID) [PMID 22939629, 25901680, 26344197, 29143818, 33479117]; RPL27A (IntAct/BioGRID) [PMID 22939629, 25901680, 26344197, 29143818, 33479117]; RPL28 (IntAct/BioGRID) [PMID 25901680, 26344197, 28514442, 29143818, 33479117]; RPL29 (IntAct/BioGRID) [PMID 22939629, 25901680, 29143818, 33479117]; RPL3 (IntAct/BioGRID) [PMID 22939629, 25901680, 26186194, 26344197, 29143818, 33479117 and 1 more]; RPL30 (IntAct/BioGRID) [PMID 22939629, 25901680, 26344197, 28514442, 29143818, 33479117 and 1 more]; RPL31 (IntAct/BioGRID) [PMID 22939629, 25901680, 26344197, 29143818, 34079125]; RPL32 (IntAct/BioGRID) [PMID 22939629, 25901680, 26186194, 29143818, 33479117].
RPL14 interacts with RPL34 (IntAct/BioGRID) [PMID 25901680, 26344197, 29143818, 33479117]; RPL35 (IntAct/BioGRID) [PMID 22939629, 25901680, 26344197, 29143818, 33479117, 33961781]; RPL35A (IntAct/BioGRID) [PMID 25901680, 26344197, 29143818, 33479117]; RPL36 (IntAct/BioGRID) [PMID 22939629, 25901680, 26344197, 29143818, 33479117, 33961781]; RPL36A (IntAct) [PMID 25901680, 29143818, 33479117]; RPL36AL (IntAct/BioGRID) [PMID 26186194, 28514442, 33961781]; RPL37 (IntAct) [PMID 25901680, 29143818, 33479117]; RPL37A (IntAct/BioGRID) [PMID 22939629, 25901680, 26344197, 29143818, 33479117, 33961781]; RPL38 (IntAct/BioGRID) [PMID 22939629, 25901680, 26344197, 29143818, 33479117]; RPL39 (IntAct) [PMID 25901680, 29143818, 33479117]; RPL3L (BioGRID) [PMID 26344197]; RPL4 (IntAct/BioGRID) [PMID 22939629, 25901680, 26344197, 28514442, 29143818, 30021884 and 3 more]; RPL41 (IntAct) [PMID 25901680, 29143818]; RPL5 (IntAct/BioGRID) [PMID 22939629, 25901680, 26344197, 29143818, 33479117, 35271311]; RPL6 (IntAct/BioGRID) [PMID 22939629, 25901680, 26344197, 29143818, 33479117, 33961781]; RPL7 (IntAct/BioGRID) [PMID 22939629, 25901680, 26184334, 26344197, 29143818, 33479117]; RPL7A (IntAct/BioGRID) [PMID 22939629, 25901680, 26344197, 29143818, 33479117, 33961781]; RPL7L1 (BioGRID) [PMID 33961781]; RPL8 (IntAct/BioGRID) [PMID 22939629, 25901680, 26344197, 29143818, 33479117, 33961781]; RPL9 (IntAct/BioGRID) [PMID 22939629, 25901680, 26344197, 29143818, 33479117]; RPL9P7 (IntAct/BioGRID) [PMID 22939629, 25901680, 26344197, 29143818, 33479117]; RPL9P8 (IntAct/BioGRID) [PMID 22939629, 25901680, 26344197, 29143818, 33479117]; RPLP0 (BioGRID) [PMID 22939629, 26344197, 33961781]; RPLP0P6 (BioGRID) [PMID 22939629]; RPLP1 (BioGRID) [PMID 26344197, 33961781].
RPL14 interacts with RPLP2 (BioGRID) [PMID 22939629, 26344197, 33961781]; RPS10 (IntAct/BioGRID) [PMID 22939629, 25901680, 26344197, 29143818]; RPS10P5 (BioGRID) [PMID 22939629]; RPS11 (IntAct/BioGRID) [PMID 22939629, 25901680, 26344197, 29143818]; RPS12 (IntAct/BioGRID) [PMID 22939629, 26344197, 29143818]; RPS13 (IntAct/BioGRID) [PMID 22939629, 25901680, 26184334, 26344197, 29143818]; RPS14 (IntAct/BioGRID) [PMID 25901680, 26344197, 29143818, 33961781]; RPS15 (IntAct/BioGRID) [PMID 25901680, 26344197, 29143818]; RPS15A (IntAct/BioGRID) [PMID 22939629, 25901680, 26344197, 29143818]; RPS16 (IntAct/BioGRID) [PMID 22939629, 25901680, 26344197, 29143818, 35271311]; RPS17 (IntAct/BioGRID) [PMID 22939629, 25901680, 29143818]; RPS18 (IntAct/BioGRID) [PMID 25901680, 26344197, 29143818]; RPS19 (IntAct/BioGRID) [PMID 22939629, 25901680, 26344197, 29143818]; RPS2 (IntAct/BioGRID) [PMID 22939629, 25901680, 26344197, 29143818]; RPS20 (IntAct/BioGRID) [PMID 22939629, 25901680, 26344197, 29143818]; RPS21 (IntAct/BioGRID) [PMID 22939629, 25901680, 29143818]; RPS23 (IntAct/BioGRID) [PMID 22939629, 25901680, 26344197, 29143818]; RPS24 (IntAct/BioGRID) [PMID 22939629, 25901680, 29143818, 33961781]; RPS25 (IntAct/BioGRID) [PMID 22939629, 25901680, 26344197, 29143818]; RPS26 (IntAct/BioGRID) [PMID 22939629, 25901680, 26344197, 29143818]; RPS27 (IntAct/BioGRID) [PMID 25901680, 26344197, 29143818]; RPS27A (IntAct/BioGRID) [PMID 22939629, 25901680, 29143818]; RPS27L (BioGRID) [PMID 22939629]; RPS28 (IntAct/BioGRID) [PMID 22939629, 25901680, 29143818]; RPS29 (IntAct) [PMID 25901680, 29143818].
RPL14 interacts with RPS3 (IntAct/BioGRID) [PMID 22939629, 25901680, 26184334, 26344197, 29143818]; RPS3A (IntAct/BioGRID) [PMID 22939629, 25901680, 26344197, 29143818, 33961781]; RPS4X (IntAct/BioGRID) [PMID 22939629, 25901680, 26184334, 26344197, 29143818]; RPS4Y2 (BioGRID) [PMID 33961781]; RPS5 (IntAct/BioGRID) [PMID 22939629, 25901680, 26344197, 29143818]; RPS6 (IntAct/BioGRID) [PMID 22939629, 25901680, 26344197, 29143818, 29568061, 33961781]; RPS6KB2 (BioGRID) [PMID 25324306, 30320934]; RPS7 (IntAct/BioGRID) [PMID 22939629, 25901680, 26344197, 29143818]; RPS8 (IntAct/BioGRID) [PMID 22939629, 25901680, 26184334, 26186194, 26344197, 28514442 and 2 more]; RPS9 (IntAct/BioGRID) [PMID 25901680, 26344197, 29143818, 33961781]; RPSA (IntAct/BioGRID) [PMID 22939629, 25901680, 26344197, 29143818]; RRP1 (BioGRID) [PMID 33961781]; RRP15 (BioGRID) [PMID 33961781]; RRP1B (IntAct/BioGRID) [PMID 20926688, 26186194]; RRP8 (IntAct/BioGRID) [PMID 26186194, 28514442, 33961781]; RRS1 (IntAct/BioGRID) [PMID 26186194, 28514442, 33961781]; RSBN1 (BioGRID) [PMID 33961781]; RSBN1L (IntAct/BioGRID) [PMID 26186194, 28514442, 33961781]; RSL24D1 (BioGRID) [PMID 33961781]; SBDS (BioGRID) [PMID 19602484]; SCAF1 (IntAct/BioGRID) [PMID 26186194, 28514442, 33961781]; SCD (BioGRID) [PMID 26344197]; SEC61B (BioGRID) [PMID 35271311]; SIRT7 (BioGRID) [PMID 22586326]; SKI (BioGRID) [PMID 25670202].
RPL14 interacts with SLC15A3 (IntAct/BioGRID) [PMID 30833792]; SLC25A5 (BioGRID) [PMID 22939629]; SLCO6A1 (IntAct/BioGRID) [PMID 30021884]; SLFN11 (BioGRID) [PMID 33536335]; SMC3 (BioGRID) [PMID 31010829]; SNAI1 (BioGRID) [PMID 29331416]; SNCA (BioGRID) [PMID 36634849]; SNIP1 (BioGRID) [PMID 30404004]; SNRNP70 (BioGRID) [PMID 29802200]; SPATA31E1 (IntAct/BioGRID) [PMID 30021884]; SPATS2L (BioGRID) [PMID 33961781]; SPOUT1 (IntAct/BioGRID) [PMID 26186194, 28514442]; SRP14 (BioGRID) [PMID 22939629, 35271311]; SRP19 (BioGRID) [PMID 35271311]; SRP68 (BioGRID) [PMID 33961781, 35271311]; SRP72 (BioGRID) [PMID 35271311]; SRP9 (BioGRID) [PMID 35271311]; SRPK2 (BioGRID) [PMID 33961781]; SRRM1 (IntAct/BioGRID) [PMID 26186194, 28514442, 33961781]; SRRM2 (IntAct) [PMID 26184334]; SSB (BioGRID) [PMID 35271311]; SSR3 (BioGRID) [PMID 26344197]; STAU1 (IntAct/BioGRID) [PMID 15303970, 23125841, 26186194, 28514442, 30948266, 33961781]; STAU2 (IntAct/BioGRID) [PMID 26186194, 28514442, 33961781]; STIP1 (BioGRID) [PMID 33239621].
RPL14 interacts with SURF6 (BioGRID) [PMID 26186194]; TAF1A (IntAct/BioGRID) [PMID 26186194, 28514442, 33961781]; TAF1C (IntAct/BioGRID) [PMID 26186194, 28514442, 33961781]; TAF1D (IntAct/BioGRID) [PMID 26186194, 28514442, 33961781]; TARDBP (BioGRID) [PMID 20020773]; TCF3 (BioGRID) [PMID 22354994]; TENT4B (BioGRID) [PMID 33961781]; TET3 (IntAct/BioGRID) [PMID 30021884]; TEX101 (IntAct/BioGRID) [PMID 30097533]; TFCP2 (BioGRID) [PMID 31501420]; TIPARP (BioGRID) [PMID 35439318]; TLE6 (IntAct/BioGRID) [PMID 21988832]; TMEM192 (BioGRID) [PMID 33545068]; TOP2A (BioGRID) [PMID 35271311]; TP53 (BioGRID) [PMID 23443559, 31152661]; TPT1 (IntAct/BioGRID) [PMID 27607350, 35271311]; TRAF4 (IntAct/BioGRID) [PMID 26186194, 28514442, 33961781]; TRIM25 (BioGRID) [PMID 29117863]; TRIM31 (BioGRID) [PMID 34650049]; TRIM37 (BioGRID) [PMID 33194618]; TRIM56 (BioGRID) [PMID 33961781]; TRIM67 (BioGRID) [PMID 36215168]; TTF1 (IntAct/BioGRID) [PMID 26186194, 28514442, 33961781]; TUBG1 (BioGRID) [PMID 23443559]; TUBGCP4 (BioGRID) [PMID 23443559].
RPL14 interacts with TUFM (BioGRID) [PMID 22939629]; UBA52 (IntAct) [PMID 25901680, 29143818, 33479117]; UBE2E3 (IntAct) [PMID 19549727]; UBL4A (BioGRID) [PMID 23246001]; UBR5 (BioGRID) [PMID 33777788]; UFL1 (BioGRID) [PMID 32807901]; UQCRB (BioGRID) [PMID 22939629]; URB1 (BioGRID) [PMID 26186194]; URB2 (BioGRID) [PMID 26186194]; UTP3 (BioGRID) [PMID 33961781]; VCAM1 (IntAct/BioGRID) [PMID 19738201, 22623428]; VHL (BioGRID) [PMID 21942715]; VRK1 (BioGRID) [PMID 28927264]; VRK3 (BioGRID) [PMID 28927264]; WDR5 (BioGRID) [PMID 33022573]; WWP2 (BioGRID) [PMID 31048545]; XPC (IntAct) [PMID 34591642]; XRN1 (BioGRID) [PMID 33961781]; YAP1 (BioGRID) [PMID 25796446, 31501420]; YTHDC2 (BioGRID) [PMID 33961781]; ZBTB1 (BioGRID) [PMID 24657165]; ZBTB24 (IntAct/BioGRID) [PMID 26186194, 28514442, 33961781]; ZC3H10 (BioGRID) [PMID 33961781]; ZC3H18 (IntAct/BioGRID) [PMID 29298432]; ZC3HAV1 (BioGRID) [PMID 33961781].
RPL14 interacts with ZCCHC7 (IntAct/BioGRID) [PMID 26186194, 28514442, 33961781]; ZEB1 (BioGRID) [PMID 34462429]; ZFP62 (IntAct/BioGRID) [PMID 26186194, 28514442, 33961781]; ZFP91 (BioGRID) [PMID 33961781]; ZKSCAN8 (IntAct/BioGRID) [PMID 26186194, 28514442, 33961781]; ZNF16 (BioGRID) [PMID 33961781]; ZNF22 (IntAct/BioGRID) [PMID 26186194, 28514442, 33961781]; ZNF346 (BioGRID) [PMID 33961781]; ZNF512 (IntAct/BioGRID) [PMID 26186194, 28514442, 33961781]; ZNF526 (IntAct/BioGRID) [PMID 28514442]; ZNF574 (BioGRID) [PMID 33961781]; ZNF629 (BioGRID) [PMID 26186194]; ZNF668 (IntAct/BioGRID) [PMID 26186194, 28514442, 33961781]; ZNF746 (BioGRID) [PMID 25315684]; ZNF768 (IntAct/BioGRID) [PMID 26186194, 28514442, 33961781]; ZNF770 (BioGRID) [PMID 26186194, 33961781]; ZNF771 (BioGRID) [PMID 33961781]; ZRANB1 (BioGRID) [PMID 35944360]; ZSCAN25 (IntAct/BioGRID) [PMID 26186194, 28514442].
RPL14 is in a complex with ACTA2 (CORUM) [PMID 12777385]; ACTG2 (CORUM) [PMID 12777385]; BRIX1 (CORUM) [PMID 12777385]; DDX21 (CORUM) [PMID 12777385]; DHX9 (CORUM) [PMID 12777385]; DICER1 (CORUM) [PMID 17507929]; EBNA1BP2 (CORUM) [PMID 12777385]; EEF1A1 (CORUM) [PMID 12777385]; EEF2 (CORUM) [PMID 12777385]; EIF6 (CORUM) [PMID 17507929]; FAU (CORUM) [PMID 14681386]; FBL (CORUM) [PMID 12777385]; GNL3 (CORUM) [PMID 12777385]; H1-10 (CORUM) [PMID 12777385]; H1-3 (CORUM) [PMID 12777385]; H2BC14 (CORUM) [PMID 12777385]; HNRNPA1 (CORUM) [PMID 12777385]; HNRNPM (CORUM) [PMID 12777385]; HNRNPU (CORUM) [PMID 12777385]; IGF2BP1 (CORUM) [PMID 12777385]; ILF2 (CORUM) [PMID 12777385]; ILF3 (CORUM) [PMID 12777385]; LUC7L2 (CORUM) [PMID 12777385]; LYAR (CORUM) [PMID 12777385]; MOV10 (CORUM) [PMID 17507929].
RPL14 is in a complex with MYBBP1A (CORUM) [PMID 12777385]; NAP1L1 (CORUM) [PMID 12777385]; NCL (CORUM) [PMID 12777385]; NOLC1 (CORUM) [PMID 12777385]; NOP56 (CORUM) [PMID 12777385]; NOP58 (CORUM) [PMID 12777385]; NPM1 (CORUM) [PMID 12777385]; PWP1 (CORUM) [PMID 12777385]; RBM28 (CORUM) [PMID 12777385]; RNA28S5 (IntAct) [PMID 14681455, 25901680, 26684695, 30075139, 34081545, 36517592]; RNA5-8S5 (IntAct) [PMID 14681455, 25901680, 26684695, 30075139, 34081545, 36517592]; RNA5S17 (IntAct) [PMID 14681455, 25901680, 26684695, 30075139, 34081545, 36517592]; RPL10 (IntAct/CORUM) [PMID 12777385, 14681386, 14681455, 25901680, 26684695, 30075139 and 2 more]; RPL10A (IntAct/CORUM) [PMID 12777385, 14681386, 14681455, 17507929, 25901680, 26684695 and 3 more]; RPL10L (IntAct) [PMID 14681455, 25901680, 30075139]; RPL11 (IntAct/CORUM) [PMID 12777385, 14681386, 14681455, 17507929, 25901680, 26684695 and 3 more]; RPL12 (IntAct/CORUM) [PMID 12777385, 14681386, 14681455, 17507929, 25901680, 26684695 and 3 more]; RPL13 (IntAct/CORUM) [PMID 12777385, 14681386, 14681455, 17507929, 25901680, 26684695 and 3 more]; RPL13A (IntAct/CORUM) [PMID 12777385, 14681386, 14681455, 25901680, 26684695, 30075139 and 2 more]; RPL15 (IntAct/CORUM) [PMID 12777385, 14681386, 14681455, 17507929, 25901680, 26684695 and 3 more]; RPL17 (IntAct/CORUM) [PMID 12777385, 14681386, 14681455, 25901680, 26684695, 30075139 and 2 more]; RPL18 (IntAct/CORUM) [PMID 12777385, 14681386, 14681455, 25901680, 26684695, 30075139 and 2 more]; RPL18A (IntAct/CORUM) [PMID 12777385, 14681386, 14681455, 17507929, 25901680, 26684695 and 3 more]; RPL19 (IntAct/CORUM) [PMID 12777385, 14681386, 14681455, 17507929, 25901680, 26684695 and 3 more]; RPL21 (IntAct/CORUM) [PMID 12777385, 14681386, 14681455, 17507929, 25901680, 26684695 and 3 more].
RPL14 is in a complex with RPL22 (CORUM) [PMID 12777385, 14681386]; RPL23 (IntAct/CORUM) [PMID 12777385, 14681386, 14681455, 25901680, 26684695, 30075139 and 2 more]; RPL23A (IntAct/CORUM) [PMID 12777385, 14681386, 14681455, 25901680, 26684695, 30075139 and 2 more]; RPL24 (IntAct/CORUM) [PMID 12777385, 14681386, 14681455, 25901680, 26684695, 30075139 and 2 more]; RPL26 (CORUM) [PMID 12777385, 14681386]; RPL27 (IntAct/CORUM) [PMID 12777385, 14681386, 14681455, 17507929, 25901680, 26684695 and 3 more]; RPL27A (IntAct/CORUM) [PMID 12777385, 14681386, 14681455, 25901680, 26684695, 30075139 and 2 more]; RPL28 (IntAct/CORUM) [PMID 12777385, 14681386, 14681455, 17507929, 25901680, 26684695 and 3 more]; RPL29 (IntAct/CORUM) [PMID 12777385, 14681386, 14681455, 25901680, 26684695, 30075139 and 2 more]; RPL3 (IntAct/CORUM) [PMID 12777385, 14681386, 14681455, 25901680, 30075139]; RPL30 (IntAct/CORUM) [PMID 12777385, 14681386, 14681455, 17507929, 25901680, 26684695 and 3 more]; RPL31 (IntAct/CORUM) [PMID 12777385, 14681386, 14681455, 25901680, 26684695, 30075139 and 2 more]; RPL32 (IntAct/CORUM) [PMID 12777385, 14681386, 14681455, 17507929, 25901680, 26684695 and 3 more]; RPL34 (IntAct/CORUM) [PMID 14681386, 14681455, 17507929, 25901680, 26684695, 30075139 and 2 more]; RPL35 (IntAct/CORUM) [PMID 12777385, 14681386, 14681455, 25901680, 26684695, 30075139 and 2 more]; RPL35A (IntAct/CORUM) [PMID 12777385, 14681386, 14681455, 17507929, 25901680, 26684695 and 3 more]; RPL36 (IntAct/CORUM) [PMID 12777385, 14681386, 14681455, 17507929, 25901680, 26684695 and 3 more]; RPL36A (IntAct/CORUM) [PMID 12777385, 14681386, 14681455, 25901680, 26684695, 30075139 and 2 more]; RPL37 (IntAct/CORUM) [PMID 14681386, 14681455, 25901680, 26684695, 30075139, 34081545 and 1 more]; RPL37A (IntAct/CORUM) [PMID 12777385, 14681386, 14681455, 17507929, 25901680, 26684695 and 3 more]; RPL38 (IntAct/CORUM) [PMID 14681386, 14681455, 25901680, 26684695, 30075139, 34081545 and 1 more]; RPL39 (IntAct/CORUM) [PMID 12777385, 14681386, 14681455, 25901680, 26684695, 30075139 and 2 more]; RPL39L (IntAct) [PMID 14681455, 25901680, 30075139]; RPL3L (IntAct) [PMID 14681455, 25901680, 26684695, 30075139, 34081545, 36517592]; RPL4 (IntAct/CORUM) [PMID 12777385, 14681386, 14681455, 25901680, 26684695, 30075139 and 2 more].
RPL14 is in a complex with RPL41 (IntAct/CORUM) [PMID 14681386, 14681455, 25901680, 26684695, 30075139, 34081545 and 1 more]; RPL5 (IntAct/CORUM) [PMID 12777385, 14681386, 14681455, 25901680, 26684695, 30075139 and 2 more]; RPL6 (IntAct/CORUM) [PMID 12777385, 14681386, 14681455, 25901680, 26684695, 30075139 and 2 more]; RPL7 (IntAct/CORUM) [PMID 12777385, 14681386, 14681455, 17507929, 25901680, 26684695 and 3 more]; RPL7A (IntAct/CORUM) [PMID 12777385, 14681386, 14681455, 17507929, 25901680, 26684695 and 3 more]; RPL8 (IntAct/CORUM) [PMID 12777385, 14681386, 14681455, 25901680, 26684695, 30075139 and 2 more]; RPL9 (IntAct/CORUM) [PMID 12777385, 14681386, 14681455, 25901680, 26684695, 30075139 and 2 more]; RPL9P7 (IntAct/CORUM) [PMID 12777385, 14681386, 14681455, 25901680, 26684695, 30075139 and 2 more]; RPL9P8 (IntAct/CORUM) [PMID 12777385, 14681386, 14681455, 25901680, 26684695, 30075139 and 2 more]; RPLP0 (IntAct/CORUM) [PMID 12777385, 14681386, 14681455, 25901680, 26684695, 30075139 and 2 more]; RPLP1 (IntAct/CORUM) [PMID 12777385, 14681386, 14681455, 17507929, 25901680, 26684695 and 3 more]; RPLP2 (IntAct/CORUM) [PMID 12777385, 14681386, 14681455, 17507929, 25901680, 26684695 and 3 more]; RPS10 (CORUM) [PMID 14681386]; RPS11 (CORUM) [PMID 12777385, 14681386]; RPS12 (CORUM) [PMID 12777385, 14681386]; RPS13 (CORUM) [PMID 12777385, 14681386]; RPS14 (CORUM) [PMID 12777385, 14681386]; RPS15 (CORUM) [PMID 12777385, 14681386]; RPS15A (CORUM) [PMID 12777385, 14681386]; RPS16 (CORUM) [PMID 12777385, 14681386]; RPS17 (CORUM) [PMID 12777385, 14681386]; RPS18 (CORUM) [PMID 12777385, 14681386]; RPS19 (CORUM) [PMID 14681386]; RPS2 (CORUM) [PMID 12777385, 14681386]; RPS20 (CORUM) [PMID 14681386].
RPL14 is in a complex with RPS21 (CORUM) [PMID 14681386]; RPS23 (CORUM) [PMID 12777385, 14681386]; RPS24 (CORUM) [PMID 12777385, 14681386]; RPS25 (CORUM) [PMID 14681386]; RPS26 (CORUM) [PMID 14681386]; RPS27 (CORUM) [PMID 14681386]; RPS27A (CORUM) [PMID 14681386]; RPS28 (CORUM) [PMID 14681386]; RPS29 (CORUM) [PMID 12777385, 14681386]; RPS3 (CORUM) [PMID 14681386]; RPS3A (CORUM) [PMID 12777385, 14681386]; RPS4X (CORUM) [PMID 14681386]; RPS4Y1 (CORUM) [PMID 14681386]; RPS5 (CORUM) [PMID 14681386]; RPS6 (CORUM) [PMID 12777385, 14681386]; RPS7 (CORUM) [PMID 12777385, 14681386]; RPS8 (CORUM) [PMID 12777385, 14681386]; RPS9 (CORUM) [PMID 12777385, 14681386]; RPSA (CORUM) [PMID 14681386]; RSL1D1 (CORUM) [PMID 12777385]; RSL24D1 (CORUM) [PMID 17507929]; SCYL2 (CORUM) [PMID 12777385]; SLC25A5 (CORUM) [PMID 12777385]; SNU13 (CORUM) [PMID 12777385]; SRP14 (CORUM) [PMID 12777385].
RPL14 is in a complex with SRPK1 (CORUM) [PMID 12777385]; TCOF1 (CORUM) [PMID 12777385]; TOP1 (CORUM) [PMID 12777385]; TUBA1A (CORUM) [PMID 12777385]; TUBB1 (CORUM) [PMID 12777385]; TUFM (CORUM) [PMID 12777385]; U2AF1 (CORUM) [PMID 12777385]; U2AF2 (CORUM) [PMID 12777385]; UBA52 (IntAct/CORUM) [PMID 14681386, 14681455, 25901680, 26684695, 30075139, 34081545 and 1 more]; YBX1 (CORUM) [PMID 12777385].